Transcription factor: ZNF781 (zinc finger protein 781 (pseudogene))
Species: Homo sapiens
Database: ChEA3, GTEx co-expression library
Content: the 300 genes whose expression follows the factor's most closely across GTEx samples

Co-expressed genes (300):
CROCCP3 ZNF248 DTX3 PRRT2 LINC01772 ZNF540 RTL5 ZSCAN26 MAP3K12 NRXN3 RGS11 RNF112 CERS5 RBFOX2 ZNF493 WSCD2 SYNE1 MTCL2 GRIK2 ZNF285 AJM1 SALL2 GPRASP1 VPS45 C2CD5
MICAL3 SHF ZNF382 ZNF528 ZNF793 NBEA SRRM3 ICA1L ENO2 MYT1 MICU3 ADAM22 STXBP5L KIAA1614 ZNF549 ZBED8 GARNL3 GNB5 VSX1 TRIM67 TRIM9 PCLO AMER3 PPP2R5B RBFOX3
MATCAP1 KLHL3 NREP ZNF582-DT SLC8A2 CCDC175 RUNX1T1 TRANK1 MTCL1 CLVS2 ACAP3 KCND2 GRM1 GPR137C BRICD5 SPTBN4 SYT4 STXBP1 KCTD6 PURG KLC2 ZNF835 XKR7 NRXN2 CBLN1
FGF17 UNC80 PAX6 UBAP1L ZIC4 GABRD CAMK4 TMEM145 GRIN2C PAK5 TMC2 TMEM178A SLC26A10P ETV1 SRRM4 ZNF521 ZFP2 TMEM25 ZNF30 RIT2 KCNC1 CAMKK2 ZIC5 KCNK9 PKD1
CNPY1 TRIM3 ARVCF NEUROD1 ADAM11 MICAL2 APBB1 FSTL5 MMP24 TMEM240 TRIM46 L1CAM GRM4 ZNF157 ELAVL3 SLC35F4 MCF2L SCN2A DISP2 PHEX-AS1 DAB2IP CRTC1 C14orf132 EID2B LINC02693
CACNA1A ALS2 MIR124-1HG NPTX1 RBM4B CBLN3 PPFIA4 TSPYL3 CALN1 CA10 EN2 LRRC74BNL PCDHA2 POU6F1 KCNA1 ZIC3 FGF9 GABRA6 PRR35 MAGEE2 MEGF11 ZIC2 RUFY2 BARHL2 ZIC1
ZNF337 SH3GL2 CHN2 ZC3H12B NLGN2 AKAIN1 KCTD8 CAPRIN2 TMEM120B HECTD4 GPR158 ZNF37BP VWC2 SKI SYT2 CBX7 LZTS3 ADGRL1 ZBTB41 NPIPA1 LINC00304 GALNT9 NDRG3 ZNF702P ADAM20P1
NEUROD2 PCDHA8 SEZ6 PTPRR PWAR6 CELSR3 PCDHGC4 DGCR5 POLR3F GRM6 C20orf203 SAMD14 RIMS1 ANKRD6 TMEM132E ASIC3 KCNJ3 CKMT1B MXD4 MINDY2 CACNA1B DIRAS2 GRIA4 YPEL4 PSD3
FAM66C LINC01567 MAPK8IP3 PDZD7 SLC12A5 NMNAT2 CAMK2B ZFP37 PGBD1 PTCHD1 GPR162 SMCR5 KIAA0087 RHBDL1 KCNAB3 LAS1L LUC7L3 CADM3 SPTAN1 CLASP2 ZFYVE28 B4GALNT1 PRRT1 TIAM1 ZBTB18
FBXO44 IQSEC3 STARD4-AS1 CNKSR2 UNCX CACNG2 TMEM266 TLE2 PPM1H KCTD2 ZNF177 SLC6A7 MADD RAB9B PPIP5K1 LINC01750 RIPPLY2 TRPM3 STX1B LINC02054 ZP2 TLX3 AP3B2 OR1F1 ZNF461
CAMTA1 RUSC1 ANKRD13B SPIN3 LINC02010 C3orf18 CNTNAP1 BARHL1 CACNB4 CLIP3 FAM241B KHDC1 ATP6V1G2 RNF215 SLC2A11 GPR148 KLC1 SYNGR1 GALNT13 EML5 RASGEF1C ZBTB46 OIP5-AS1 CADPS2 ABCG4
FGF3 LINC02145 IGSF21 IGDCC3 GDI1 PVALEF CDH18 COL13A1 ADD2 ARHGEF33 STRC PCBP4 TFAP2E OTX2 CDH22 SRGAP3 FAM131C GACAT2 KRABD4 ANKS6 KCND3 NTM L3MBTL1 KIAA0513 CLK4
